PD092879
Homo sapiens, Probes & Drugs

Targets (4):
- DRD2 (dopamine receptor D2): biochemical pActivity 7.82
- HTR1A (5-hydroxytryptamine receptor 1A): cellular pActivity 6.78
- HTR2A (5-hydroxytryptamine receptor 2A): biochemical pActivity 5.32
- HTR7 (5-hydroxytryptamine receptor 7): biochemical pActivity 6.05; cellular pActivity 8.96
